# CAKI2

Organism: Homo sapiens
Source: Harmonizome dataset CCLE Cell Line Gene Expression Profiles
Set type: cell line
Association: gene-cell line associations by differential expression of gene across cell lines
Measurement: gene expression by microarray

High expression (317):
CST2, TINAG, POU3F3, SOD3, HCFC1R1, PURG, TALDO1, BCL7C, CA12, LINC00488, MSRB1, UXS1, SLC35F6, ADRA1B, METTL27, SLC48A1, MCU, SIGLECL1, KRT222, LOC100268168, GCKR, PAQR5, CDKL1, CCDC59, B3GALT5,
ALDOA, PIGP, TDP2, AKR1E2, GGTLC1, PCSK5, CYP4F11, RAPGEF3, SPNS1, MYOM3, TSR3, ADGRG2, NMUR2, EWSAT1, C8orf34, LOC100506125, MLST8, LRRC23, AMDHD2, TERF1, ATP6V0C, FLYWCH1, EEIG1, MGAT4B, ATP5PO,
LOC100505797, CDH16, GRIA4, MRPS6, ASCC1, IHO1, PPM1N, ZNF229, SELENOO, ATP6V0E1, BTBD10, SLC66A1LP, LOC100506271, LMF2, ISM1, BLOC1S1, TMEM130, RAD21L1, CST4, LDHC, BRINP2, FAH, COPZ1, GFER, AKR1C1,
ACOT13, PMM2, SHH, PFKP, BCKDK, AXIN1, CBR1, LIMS1, WDFY3-AS2, SCAMP2, PPP2R2C, SST, DNM2, DNAH5, UNKL, TRUB1, PAX8, RSPH14, KDELR1, BAX, SNHG9, ADORA1, TMEM214, SPP1, RDH10,
PHOSPHO1, KCNK3, SPATA12, CLEC4E, FBXO17, SPSB2, LOC100422737, COA3, PPP1R37, MAPK11, CATSPER1, TARBP2, LOC100505878, YIF1B, SLC6A6, MAPKAPK3, AFM, NTHL1, FBXL16, GPRC5C, METTL25, GUCY1B1, PARD3, SRC, G6PC3,
AAAS, NUDT9, BHMT, TMBIM4, AP2A1, B4GALNT2, WSCD1, HS6ST3, CD68, SPAG4, NPRL3, HOXA4, PITRM1, FCHO1, CNNM1, RNF121, SLC47A2, GTF3C5, MICU1, COG7, GALNT12, DGKG, STGC3, ACMSD, TP53I3,
PABPC4L, GALNT14, LRRN4, WDR54, CST5, LOC100147773, DNMT3B, DZANK1, HSD17B14, HOTAIRM1, SRGAP1, APP, NEFL, TKT, CLPTM1, METRN, NR0B1, CA8, LRRC36, SLC12A8, ITGB3, INO80E, OSGIN1, PDXK, MAPRE3,
FABP6, IFT27, SLC1A1, P3H2, CFLAR-AS1, CLSTN2, MIR1915HG, CYP2S1, LGALS8-AS1, SLCO4A1, TMEM169, CREB5, GPI, AKR1B10, DYNC2LI1, ACSM5, DSCAML1, PSENEN, B9D2, KCP, SLC7A11, ENTPD7, CHCHD5, AKR1B1, KCTD19,
SNX17, CELSR1, UBE2I, KRT84, CIMIP2C, TPK1, TUBGCP2, FOXC1, PES1, LOC100506498, ZNF746, ALG12, GAL3ST1, KIFAP3, PYY, SLC17A3, FBXO27, OR10J1, NR1H4, COL18A1, FSHB, GOLGA6L2, CCHCR1, RMND1, LINC01588,
ULBP3, SARS2, MTSS1, HMOX1, FOSL2, FAM234A, IAH1, CMBL, IPO13, PLEKHH2, DGCR5, KIAA0319, IQCK, BCHE, SMPX, SULT1A1, CLTRN, MCAT, PALLD, RGS14, SPATA20, MAG, PTCHD4, TREML3P, PPP2CB,
METTL26, SQSTM1, SEBOX, PDSS2, NEURL3, ADGRE1, ABCC2, PRKAB1, PLCD4, HNF1B, TP53BP2, CST1, ITGAX, SLC4A4, NTNG2, ART5, POU5F2, C22orf42, PLPPR5, SLC16A3, SLC41A2, LOC100506691, SMTNL2, ASTN1, AKT1S1,
NDUFB10, ZNF428, URB1-DT, ASTN2, TLDC2, MTFP1, CCNYL1, TMEM205, SLC60A1, ATRNL1, C15orf32, MEA1, KCNJ16, BEAN1, HSCB, MPG, PHKG1, ADAP2, ANKS6, HS3ST5, NRG3, HOGA1, FAM174B, IMPA2, OST4,
BCO2, OSBPL10, SRXN1, LEMD2, C7orf57, CDR2, FAM149A, DIO1, PGK1, POU5F1P3, PRSS54, LLPH, LAT, CFAP206, ZNF747, RRAS2, PRDX1

Low expression (331):
YLPM1, ANKRD13A, RUBCN, PAGE4, GRID2, LRIG2, JAK1, LOC653160, FBXO40, CRHR2, LOC401463, ABCA9, AMELX, RDH12, NAA35, ZFYVE1, DENND4A, SCAI, POU2AF3, ACSBG1, ZNF426, LOC729296, POLR2B, ARID1B, NOXRED1,
THYN1, EXOC1, LINC00852, ARHGEF18, ZNF22-AS1, RPUSD4, DCAF12L2, CHRNA10, ZHX1, MTERF4, EFL1, KDM6B, EPG5, TIGIT, ISLR2, WDR7, PCNX1, TMEM35A, CHI3L2, ORM1, ST7-AS2, ELF5, CYP4Z2P, HDHD2, CEPT1,
TAAR9, ATG4D, LETM1, LOC338963, LMBR1L, CD2, CYCS, LHX9, VPS45, TOR1AIP2, VPS50, TLX1, UBE2F, ATG12, NR2C2, N4BP1, TEX2, EPPIN, NDUFS7, KRI1, KCNAB3, OR51B4, ANKRD34C, KRTAP13-1, MAP3K20-AS1,
KMT2C, SIRAL1, VPS26B, DBT, C19orf25, UBR1, ACAD8, SEL1L2, PRDM2, IDO2, ZFYVE26, CERT1, INTS15, RBM4, TAS2R8, P2RY8, NDUFA10, USF3, DAAM1, ZNF22, NYAP2, USP30, ATG4A, XIRP1, PCDHB8,
NUDT2, P2RY12, KLHL34, POGLUT1, XRN1, DGKZ, UVRAG, ICAM5, TTPA, GNA14, PRDM10, RIC3, STYXL2, MC4R, SASH3, TTLL5, PPP3CB, OR2B3, TOMM70, TRAF6, RPL3L, THRA, EIF4A2, HERC1, MRPS25,
TCF3, NFRKB, PCMTD1, CLCN5, CYB561D1, HEATR5B, PLA2G2F, LOC100128653, SYNJ1, TAFA1, EMCN, NME8, HEATR4, CPSF2, RPTN, TRMT13, ZSCAN21, CNGB3, CELF1, MTHFSD, PKP1, SFTA2, PIP5K1C, AMER1, MARCHF4,
GAPVD1, GZMH, ETFDH, CNTRL, HCFC2, SPATA25, RCBTB1, LINC00326, SLC9B2, LOC90784, PUS3, CAPN9, PPP6R3, UQCRC2, CHRM5, MYCBP2, KCTD10, ATOSA, RNASE7, LOC148413, SNORA72, SLC66A2, GARIN2, PRAMEF12, EDEM3,
SLC35F1, PNLDC1, SCRT1, PNPLA8, RABGAP1, BGN, MYL11, C3orf62, RAVER2, GPR75, IPO8, FBXO24, SDCCAG8, NEUROG3, COL21A1, LOC284578, ATG3, ERMN, LYSMD4, ANKHD1, KRTAP4-9, GRK4, UBXN1, SYVN1, HR,
ZZEF1, VHL, GARIN6, SUSD6, SH3PXD2A, LYRM7, FNTA, MLLT1, DROSHA, LINC00470, SRP72, R3HDM1, RLN1, RGS7BP, C19orf44, HERC2, ZBTB3, ZBTB33, PBRM1, LOC285740, LOC148696, LEF1, NKAIN3, ACER1, MPC1,
MNT, KRTAP10-11, PEAK1, SPATA42, BAG4, HJV, ZXDC, NOX1, AP4S1, ADAM20, BAG5, KLHL20, LOC100506406, NICOL1, LRIF1, ADGRG3, DHFR2, PLD4, KLK3, TRDV3, RELCH, CLASP2, LINC01963, TRAPPC6B, NKG7,
OR52A1, GJA4, HOOK3, CHRNB3, LOC100130856, RAG1, SFTPA2, SLC22A24, HYAL4, GABRQ, SPTBN5, EP400, CLRN1-AS1, C8orf76, EIF4EBP2, PGAP3, PSME4, YTHDC2, TFAP2E, DHX33, EPCIP, RAB30, MAPKBP1, BTN1A1, CEACAM7,
AMMECR1L, C1orf50, WASHC5, PPP1CC, TDRD9, STRIP1, TMEM225, MPHOSPH8, GABRA3, UHRF2, PRSS50, PRADC1, ABCA6, ZNF644, IGSF10, CCNT2, KRT6B, KDM3B, WNK2, MIR99AHG, EGR1, ERCC6, DDX4, HGFAC, PIGH,
NCAPD3, CFAP44, POTEKP, PCMTD2, GAPT, POLR3B, PWWP3B, CD247, NISCH, RSF1, ARK2N, OLFML3, TEX56P, CBLB, POPDC1-AS1, LMO2, KIR2DL1, TACR1, PPFIA1, SYNRG, IL1RAPL1, CDC34, PLPPR4, FGF20, CEP164,
RPAIN, UBP1, SNHG10, CARNS1, LNX2, MADD
